# lower rhombic lip

Organism: Danio rerio
Source: Alliance of Genome Resources curated wild-type expression
Aspect: zebrafish anatomy

Posterior portion of the rhombic lip contained within rhombomeres 2-8.  Gives rise to several brainstem nuclei and choroid plexus.

Genes expressed here (2):
- atoh1a (atonal bHLH transcription factor 1a): (Segmentation:26+ somites, RNA in situ) PMID:41592563; (Segmentation:26+ somites, RNA in situ) PMID:22544365
- sost (sclerostin): (Segmentation:26+ somites, RNA in situ) PMID:22575304

Identifier: ZFA:0001441
Parent terms: is a anatomical entity; is a multi-tissue structure; part of rhombomere 6; part of rhombomere 8; part of rhombomere 2; part of rhombomere 5; part of rhombomere 3; part of rhombomere 7; part of rhombomere 4; part of rhombic lip
